ZNF624 (zinc finger protein 624)
Homo sapiens, TFLink, small- and large-scale evidence

Targets (2):
- PALM (paralemmin)
- ADPRHL1 (ADP-ribosylhydrolase like 1)
